# ZXDB (zinc finger X-linked duplicated B) (part 2 of 2)

Organism: Homo sapiens
Source: GTRD 20.06
Method: at least one ChIP-seq meta-cluster of the factor in the promoter, -1000 to +100 bp from the transcription start site

Bound genes, continued:
MGST2, LINC02777, DTNA, SH3RF2, ING3, KHDC1, NUF2, ELP3, AKAP12, PPP2R1A, PPP1R21, GMNN, NAA38, HIKESHI, ENSG00000268133, CFAP70, MIR7-3, OSBPL7, MMACHC, ARHGEF12, RPL35AP17, CAMK2G, MAF1, ATP6V1C1, AL157904.1,
NXN, PRECSIT, RANGAP1, RPL13A, ZNF704, AUP1, ENSG00000278966, RAB7A, CORO1C, SLC16A11, CYP2E1, TBC1D4, C8orf33, CES2, ZNF566-AS1, PRELID1, THUMPD1, URB2, ARL16, MRTO4, EFNA3, ENSG00000258691, ENSG00000262099, ENSG00000181222, RGS12,
METAP2, NDUFA6, AC135050.5, COQ6, AP001267.2, TGFB3, NCBP2AS2, AC002310.2, QTRT2, GNL3L, ENSG00000260729, KIF9, ENSG00000261717, PRH1, COPS7B, PLD3, TRAM2-AS1, PRKACA, AC005614.1, HEXB, ZNF747, GADD45G, ANKRD18B, ENSG00000280331, TTC7A,
TMEM115, CEROX1, ENSG00000267140, MED4, RPUSD2, MBNL3, DGUOK, PEG10, VRK1, CCDC146, SEC23A, PEX2, SLC7A5P1, ALG10B, FAM193B, TRAF2, DISC1, PRKAR1A, KMT5C, MILIP, ARVCF, AARS1, PPP3CB-AS1, GSKIP, EARS2,
MARCHF8, MEPCE, TTI1, SYPL1, LCDR, AL359711.2, CPNE5, TEDC1, ATP2C1, ENSG00000239523, LOC100507250, TRAPPC2L, YIPF5, RXYLT1, NLK, SAYSD1, ENSG00000267740, PLEKHH1, NDUFA2, STARD3, PARK7, FKBP1A, RPS28, ADCK2, DENND2B,
ZDHHC2, GLG1, STUB1-DT, DPP8, KLHL12, EP300-AS1, MIER1, SGSM1, SECISBP2L, DHRS1, OXCT1, NUDT13, KRT18, PIK3AP1, TBC1D2, AC113398.2, FBXO22, LSG1, CENPF, GNL3, ENSG00000257303, DCUN1D3, MRPL12, ZNF470, TMEM161B,
SLC25A38, SNORD42B, POLE3, SEMA6A, PEPD, AC127002.2, AC145285.3, KPNA3, CNOT6, DNAJC8, STOML2, LINC00665, STX11, ENSG00000270673, NBPF25P, FLVCR1-DT, ZNF460-AS1, GPATCH3, ENSG00000188002, ERBIN, STX3, RNF44, PCED1A, NBR2, KANSL1L,
SFPQ, KIRREL1, TAT-AS1, SLC37A3, LOC124900375, PARP6, MRPL44, PTPN4, CARHSP1-DT, ACTR8, CACNB3, EIF4G3, USP33, TYMS, ZC3HC1, AP004609.3, ENSG00000233547, PUS1, TRIM15, MVK, HYCC2, GABPB1, ZNF791, CFAP263, DYNC2I1,
GPR173, CCDC117, MRTFB, FHIT, FAM76B, HNRNPR, CNTD1, ZNF32, KPNB1-DT, PRCC, PTK6, ESYT1, ZSWIM8, PGBD4, AL139424.1, GMEB2, ATF7IP2, NELFE, TIMM29, MRPS9-AS1, OXA1L, ZNF620, GGA1, SNAP23, TMEM138,
LOC101929536, SFXN5, MYL6B-AS1, KRT80, ANKS1A, DAAM1, CIAO2B, SH3D19, ARPC5, ELAVL1, EBPL, AL161937.1, VPS45, SMARCA2, NUDT5, CHFR, GPHRB, SNORD58B, AREL1, ZNF821, CETN2, DTYMK, PRPF40B, OR1X5P, KCNC4-DT,
ENSG00000268266, NDUFA10, ADRM1, INTS6, RNF215, POLQ, ZNF614, SAP18, CCNF, ENSG00000278982, PSMA6, ABRACL, KRR1, EMC7, AC084018.2, FBXL14, LIN28B, PANK3, HELZ2, ACHE, MCOLN3, DYNLT2B, TXN2, H4C8, CHMP7,
PMEL, COMMD3, DNAJC25, SPOCD1, ZNF470-DT, VCPIP1, ENSG00000260352, WWTR1, ENSG00000148362, JDP2, ABHD13, NRF1, AC011450.1, MIR615, LHPP, TMEM242, HOXC5, IPO11, LMNB1-DT, ETV6, EXOSC10, KIAA1586, ZNF514, ARHGEF19, APOBEC3B,
CEP112, GLA, SLC35B4, ENSG00000257921, MGA, RAD23A, ARAF, ATG3, ATG16L1, LINC00870, RNF145, LOC100652758, ZNF2, ENSG00000231566, ENSG00000231294, TSC22D1, SCRIB, CDK11B, AGPAT3, TRPM6, ENSG00000215447, MBOAT7, MTND4LP24, KMT5B, NBPF11,
H4C1, ENSG00000261514, PSMB7, WTAP, ZNF649, AL133551.1, LBHD1, ATF4, MCOLN1, CCDC171, NDUFAF2, ABHD8, AC009126.1, YME1L1, AKAP1, UBQLN1, STAG3L4, AP3S1, MARK1, DNTTIP2, ENSG00000272663, SAXO1, ERCC2, ENSG00000272146, IFT25,
AC104123.1, SRM, ENSG00000272721, TOLLIP, ATF7, PRIM2, NEURL2, INTS5, AC026191.1, LIPA, CCDC124, P4HTM, PIGB, TBCK, SMU1, SERP1, ZNF444, FTL, TVP23B, EPB41, SDC4, DEPDC1B, SLC16A10, LEMD3, SCAND3-AS1,
TRAPPC9, ATG14, SEPTIN7P9, GATAD2A, GZF1, SLC19A1, THAP7, RBM28, HTRA2, REL-DT, MALT1-AS1, AHCY, ENSG00000280161, HLCS, BAG5, RABGAP1L, AP000347.2, RBM12B, HELB, TLX1, TRPC3, AC134043.2, RPSA, RERE, AC116025.2,
SAP30-DT, ENSG00000259712, CTNNB1, CC2D1B, TMEM59L, IMPDH1, PIK3R3, NDUFB2, KLHL18, PNPLA8, ETV4, TMEM147-AS1, GATA6, GET3, AARS2, ENSG00000272741, SLC25A23, ELAVL2, VMA12, CPEB4, LOC124900275, SSB, RRM1, SELENON, POU3F1,
DUSP1, DCAF1, AC006449.6, BARHL1, MTMR9, BOD1, SP8, NME1-NME2, TBL1X, ZNF878, CLPB, PNKD, LINC01664, PSMC3, L2HGDH, BCKDK, HERC4, PNRC1, ENSG00000267642, DTWD1, RNU6-1276P, PROCA1, PLEKHM1, DDX39B, RN7SL1,
TAF9, SOX8, HERPUD2-AS1, TWNK, NUP133, AC092720.1, RNU7-27P, IRF9, SNRPB2, HERPUD2, DUSP16, PAAF1, KIAA1328, EBAG9, MRTFA, ARID2, MYCBP2-AS1, PFDN4, HPS3, CMC4, MIR194-1, ZNF487, VPS51, ADAP2, ERGIC1,
ZFPL1, ENSG00000064489, CYB561A3, ENSG00000215790, ENSG00000280187, PRUNE2, DDAH2, LMNB1, IGHMBP2, AL034548.1, ZNF268, PIGV, EPN1, ENSG00000274322, R3HDM2, SPC25, UTP14A, NDUFB7, SLC25A36, ZNF181, POC5, POLD1, PTMS, CFL1P1, ENSG00000004866,
AC073508.3, UBXN11, CARHSP1, MIEN1, TAF6, TBKBP1, PHF20, MSANTD2-AS1, TOMM7, SSBP1, AP3B2, RGS9BP, RNVU1-27, FAM133B, CR1L, EPDR1, SAV1, UTP4, CCNT1, MDGA1, MLH1, AC009163.6, MRPL13, ENSG00000275198, MBOAT2,
PURB, WDR62, CROCCP3, ENSG00000198948, MED12L, LNP1, UBE2E1, PRKDC, BUB1B, ENSG00000261067, AL450344.3, CAMSAP2, CASP3, RFK, MAPKAPK3, MAPK4, HDAC4, SLC4A1AP, KIF2A, AC026803.2, PRORP, AL355075.3, ECPAS, VIRMA, SRRT,
RNVU1-31, SNX10-AS1, TMEM208, MORC2, POLR2M, ENSG00000231441, COMMD6, ODAD3, PICALM, NUCLEOLIN, VTRNA1-2, PJA2, APLN, GTPBP4, ZSCAN12, PHF12, ADA, TM9SF4, CNIH4, TERF2, MIR4453HG, PPP3R1, LAGE3, ICE2, TRIM8,
ENSG00000259347, UBE2F-SCLY, FRS2, LYRM1, COA8, LINC01336, CFL1, GAA, AKAP1-DT, DCAF12, RPS18, HAPLN2, SRP54, ARB2A, CCDC194, LRRC42, ROBO3, LAMTOR5-AS1, DDX10, SLC41A1, BBS1, MCC, FAM185A, ENSG00000269755, NTHL1,
TMEM259, GCHFR, AC020765.2, ROCK1P1, NID1, CWF19L1, RAB4A, TCF4, ULK3, ENSG00000269303, SLTM, SFT2D1, LRRC8D, RNF10, CRAT, INTS14, SLC25A53, ENSG00000281010, ZNRD2, MSTO1, PCDH7, SSU72-AS1, BMAL1, MRPL1, HDAC2,
RAB8B, FAM151B, REEP3, RINT1, RPS6KA5, ACYP2, AK4, RPRD1B, DDX1, IKBKB, SMAP2, CADM4, HELLS, GNG8, BCL11A, ENSG00000234350, LPGAT1, AL136309.4, CDCA5, SAXO2, GPR158, IKBKB-DT, ITPR1, MAPKAPK5, H2BC13,
CHKB-DT, UPP2, MDK, VCPKMT, CIDECP1, PRMT6, MTHFD1L, RTTN, RPS17, NUBPL, ENSG00000228175, CENPL, PPIG, ZNF260, DNAJC1, AP2S1, ENSG00000230337, ZNF471, HDGF, MT1X, ENSG00000273270, LARP1, RPS7, MFF, DDX19A-DT,
PRRC2B, GPR108, RAB14, COPZ1, PTPN12, GPCPD1, ERBB3, NDUFB6, ENSG00000230258, MSANTD2, ARFGAP3, EBLN3P, OBSL1, HIPK2, ENSG00000259171, PGAP4, ZNF564, LIN9, ALKBH2, FAIM, AL031665.2, DDX47, AC074032.1, PROX1, SPAST,
RRP15, SH3KBP1, RAG1, ENSG00000271040, PRAF2, CELSR1, ENSG00000237980, FAM43A, SLC9A6, RPL18, ENSG00000236021, EXD3, SMPD3, MAP3K21, ENSG00000254635, CREG2, ENSG00000267282, COQ4, PDXK, KMT2B, FANCD2, MLLT1, LOC101929566, PEF1, LMTK2,
DBP, ENSG00000280893, BDKRB2, LIMK2, MFN2, AC034102.3, MBP, DLK2, SNAP47, SIK3, TIMM22, ENSG00000272523, FBXW4, ERGIC3, STARD7, METTL3, ENSG00000266929, PPCDC, SLC39A13, SARAF, PLA2G15, ISCA2, GRM3, SLC38A7, ENDOV,
SSX2IP, ABCA3, SUGP1, LEPR, ENSG00000261832, SLCO4C1, ENSG00000244879, HNRNPF, SGCE, UQCC3, TPM1, SLC7A6, NOTCH2, CHCT1, POLG-DT, OSBP2, TJP3, CZIB-DT, RAD54L, STX18, VIPR1, STX4, MOB3A, DCAKD, BRD4,
DMAC2L, CAMTA2, CPNE1, C14orf39, NEBL, SEC14L1, DNAJC11, GTF2A1-AS1, CENPU, GTF2H1, FOXM1, C6orf52, GPRASP3, TRIM33, SUGT1P3, ENSG00000259687, ZNF397, CCDC83, INO80C, KDELR1, ZNF256, AKAP9, RANBP2, TMEM203, PSMD1,
SETDB1, HAPSTR1, ZNF570, BCL7C, MRI1, TCEA2, NAV2, TAF12, PCDHGC3, CDC42SE1, GK, PPP1R16A, RGP1, WDTC1, MRPL42, WASHC2FP, HEBP2, KLF2-DT, DHX33, TK1, SIX4, CREB3L4, ENSG00000227775, GALK2, VPS16,
ATAD3B, SLC35H1, ARFGEF2, REL, AC112220.2, SETD6, ING4, PTPN2, BCL2L2, FAM120B, SSTR5, SIRT3, GGCTP1, ATAD2, NSMCE2, CHAF1A, ENSG00000256164, BMERB1, CDK2, CTSH, MIR5091, CLASP2, ZFPM1, LCLAT1, ABCA5,
ENSG00000259349, TXNRD1, JTB, IDH1-AS1, CRK, CREBRF, ENSG00000279631, DNAAF4, KAT8, TIMM23, RAMAC, TMEM147, VPS26B, RBM27-POU4F3, SPECC1L-ADORA2A, PLEKHM3, ANXA11, DENND3, LRIG3, ZSCAN18, ZNF226, SSTR5-AS1, ZMIZ1, RND1, GRB2,
TSLIG2, MZF1, LINC01775, NMNAT3, CREBL2, RTN3, TXNIP, TBPL1, COPB2, MRPL21, REXO4, ZFP14, COX14, TRAF7, ADAMTS9, RCE1, AMBRA1, AFMID, ATXN2L, ENSG00000151327, CNIH3, ZNF628, ENSG00000273269, CCR10, ZNF17,
ENTPD7, PPIB, COPS3, LATS1, SYMPK, IRF2BP2, PIAS2, ENSG00000182257, TENM3, MAPKBP1, BCRP2, ATF2, SMAD2, ADNP2, NRBP1, ITFG2, B4GALT5, ENSG00000228274, DDX51, LIF, TGILR, PPP2R3B, GLB1L, TXNDC5, ZCCHC24,
NDUFC2-KCTD14, TIGD4, CILK1, ZKSCAN8, MCTP1, ENSG00000186184, MED18, SOS1, RMDN1, NORAD, AC005597.1, AL137009.1, SPEF2, RRN3P1, CDC25B, CHILL1, ZC3H7A, SPINT2, RNF25, MPC2, SLC9B1, TMEM191A, SAMD14, SMCHD1, CTNNA1,
LRP5, GART, ZNF592, GNAS, SH3BGR, NEIL1, ENSG00000240052, SPACA5, AURKAIP1, CLCN7, RNF24, ENSG00000257126, MIR3659HG, ZC3H6, TK2, TCF25, ENSG00000245910, CBLL1, PKNOX1, ZNF202, HOXB5, LEO1, USP22, NELL2, C1orf159,
PTPRA, LOC124900339, ENSG00000263884, CCDC91, CLDN6, LINC02831, ZBTB14, TTC21B, PHLDB1, DLL1, CDCA7, PRKD2, MPP1, FABP5P3, SLC27A4, MED22, PAQR9, ZNF133, NOTCH2NLA, MFSD12, TMED1, FCGRT, AC006483.2, DDX28, AHSA2P,
NRM, SEPHS1, ENSG00000270024, ENSG00000223473, MCCC1, RNF187, TCF3, GABPB2, ZFYVE1, RNU1-6P, ZNF391, FLVCR1, VWA7, EMC4, ZBED8L, CCDC178, AHCYL2, METAP1, HNRNPH2, RPS3, ZMAT3, ENOSF1, ZC3H11A, MTRF1L, DDX19B,
CREB1, PKD1, EIF3K, PTPN13, PHIP, ENSG00000260031, ZNF529-AS1, PA2G4, MYO10, LINC02321, MCF2L2, H4C3, CCDC25, SLC35E1, CCZ1P1, SEPTIN6, LINC00652, ELP5, NDUFB9, POLK, BBS10, AP005137.2, SOD2, ENSG00000236617, ZCWPW2,
AC103724.3, FAM13C, H3-3B, DIABLO, SMIM2-AS1, AKAP8L, ZNF48, ARHGAP24, SF3A3, AP3D1, ST3GAL2, ZCRB1, MAP2K1, BBX, SLC22A11, TOMM70, SLX9, NR4A3, ENSG00000256100, WTIP, ENSG00000258325, SEPTIN1, FAM21EP, ULBP1, MAP3K10,
METTL18, KRABD4, MAP1S, GLUD1P2, RNF213-AS1, FSIP1, SH2B1, ENSG00000277444, RAB1A, ZDHHC17, EIF3M, Z98752.4, NKAIN1, MIR1273C, CUL5, MTRR, LINC01128, RARA, RGS5, HPS5, GALNT6, FASTKD5, C8orf88, CREM, AP4M1,
LINC02756, HID1, ART5, PDS5A, TAMM41, KAT2B, FERMT2, WDR74, BCAR1, DEDD2, SLC4A8, ZFAND2A-DT, PARGP1, ENSG00000277602, ENSG00000259609, NPAS3, ATP5F1D, AC007881.3, ZBED4, AQR, RNA5SP283, MRPL38, METTL25B, TPGS2, AC114271.1,
PAQR9-AS1, USP13, ZNF35, ACBD3, SLC9A1, YAE1-DT, UBA52, TRIM7, HIP1, CENPW, PGAM5, HNRNPA2B1, STK4, GLUD1, ENSG00000232065, PHYHIP, CCDC28A, LATS2, TRIB3, PSMD6, UBTD2, STK16, RAD52, ISG15, PWP1,
RHBDD3, ATP6V0B, LINC03011, SAXO3, PAM, HNRNPA0, THTPA, KIF18A, CZIB, SIAE, PEX3, ALG3, CCDC40, ENSG00000254699, FAM167A, SLC37A1, NSMCE3, SELENOF, BCL7A, PRDX3, HSP90AA1, ZNF304, ENSG00000275645, UBA1, CEBPG,
CETN3-AS1, ERCC4, COG2, ARL4A, ZNF543, KRABD3, KLRK1, RBM42, PKMYT1, AP001437.1, PSD3, PPHLN1, GNAZ, LIG4, TPRKB, COA1, THEM4, PHRF1, ENSG00000204060, CASZ1, NR4A2, DDX5, TSFM, LINC01779, AC243547.2,
RWDD1, RBPJ, SALL2, ENSG00000269859, CAMSAP3, ENSG00000278863, DLD, RANBP6, ENSG00000269749, RGL1, SCARB1, AC008686.1, ST7-OT4, STRADA, METTL17, ENSG00000226864, PPP1R11, SCRN3, DDX27, PSMG4, CDK11A, ZFAND2A, EIF2D, BCAR3, STK4-DT,
PIH1D2, IDH3B, NIPAL3, UNK, CDIP1, KIF3B, AHCYL1, ADCK1, ATP23, GAPDH, DRG2, EIF2S3, PIGG, CHKA, ATP6V1E1, DUSP6, GLOD4, ZNF500, OCIAD1, KLC1, MAU2, ENSG00000176124, NBPF14, TFE3, STK36,
SLC17A5, ENSG00000234685, CSTF1, LINC00667, NACA, OXLD1, MATCAP1, TBC1D5, MGAT4A, PANX1, STAM-DT, ZC3H10, MECOM, PSEN1, NBPF9, AP3S2, ATP5F1E, CCDC192, EXOC4, PTGER1, TMEM131, SNRPC, BCCIP, UQCC6, SIRT6,
GGCX, EIPR1, BAZ2A, ENSG00000130703, SLC44A1, ASAH1, RPP38, RHBDD2, GNB2, CNTNAP1, PCSK7, HACE1, AC026471.4, RPL7A, ANKRD27, ATP2B4, DNAJB2, ISOC1, DNAI7, ZEB2, ISYNA1, ENSG00000273961, LTN1, CTR9, MYORG,
C10orf67, PRDX1, SSU72, CCNI, ZNF772, SYNCRIP, ENSG00000214646, SEMA7A, TBC1D15, NPNT, ENSG00000263212, PNPLA7, AL392172.1, FLNA, TMEM68, CDH2, COA4, ZNF232, ENSG00000196605, AC008735.2, ZNF517, SKIC2, RPP21, DENND6B, UTP6,
REX1BD, SETD5, EMP3, RC3H2, NPM1, DAP, RNF20, CBX3, PRDM15, C1orf216, DNAAF6, TSPAN9, PPP6R1, ZNF160, EFL1, FDX1, HOXD8, SLC61A1, SKP1, IL15RA, MRPS31, ZNF615, KBTBD6-DT, RNF14, KCNAB2,
MRPL20, TRIAP1, ENSG00000141979, DLC1, CTDNEP1, NIPA1, ATG4A, NEDD4L, ARFGEF1-DT, TRAPPC2B, ZNF429, RNGTT, ENSG00000255568, SPRYD4, RFX5, ACTMAP, PPP6C, TMEM250, HECTD4, CABLES1, ZNF227, STEEP1, UBE2S, NRCAM, KIAA0513,
MCM10, GPD1, CORO1A, RHOC, ENSG00000258924, NDUFS2, PUSL1, BMF, AQP11, VANGL1, GOLM2, CHST11, FES, HECTD1, LIN52, RPL23A, GTF2B, RNU6-1039P, SCFD1, RNASE4, PLK4, FIGN, ECD, ELOVL6, MYO9A,
SMG1P3, CXorf58, FAM110A, ZNF561-AS1, RAB4A-AS1, TPD52, PITX1, C1QL1, TMUB2, TFAP2A, ATP5MF, DOK4, ENSG00000228201, GTF2I, RPL11, CHD1, CHD2, RASSF2, VPS29, TAF11, TUBB4B, TLK2, NDRG2, INO80B, ZNF182,
LOC124904795, ZFHX3, CREB3, AC078846.1, ENSG00000225446, YJU2, SEC31A, OAT, PTPDC1, ENSG00000267314, TMEM200B, RGS9, SEM1, TTLL11, TNKS, WDR25, SRRM5, PHF8, CD72, MIR4674, EOMES, MTMR14, POU6F2, ACAP3, CACHD1,
AC142472.1, ATXN2, TTLL13, AC239799.1, ZNF70, DGLUCY, LYRM2, CBFB, SEMA4D, SRGAP3, RPS11, DPP9, KLHDC9, DCUN1D4, PELI3, FRMD7, SOCS4, IL23A, ATP5IF1, CNTNAP2, WEE2-AS1, AL357314.1, ENSG00000223799, CD164, C2CD5,
PSIP1, VIRMA-DT, RN7SL832P, NXT2, TBXAS1, AOPEP, SKIC8, NBPF19, SNRPD1, BDNF-AS, LOC101929073, MIR5695, ZNF709, POGLUT1, CYCS, ATAT1, RSPH14, MALSU1, ENSG00000197182, GLI3, NOL6, DNAJB6, RAE1, KYAT1, PCYT2,
EFHD2, JUNB, CHMP1A, MIR3678, ZNF574, COA5, KCTD5, RPS3A, GID8, VAV3, DNMT3B, BCAN-AS2, NRG2, ITSN1, POLD2, MORN2, MKRN1, ZDHHC4, MAGOH, KANSL1, ZNF460, HLA-DQA1, ENSG00000229388, TIPIN, HAR1B,
CCDC191, TNFAIP3, MAP4K1, ENSG00000272931, AC010327.5, NKAPP1, WNT8A, TPST2, FAM66B, FHL1P1, AL049648.1, LRRC71, CTSA, HMCES, C19orf47, DNAJC27-AS1, STAM2, PDE6D, CSTF3, RPP38-DT, H3-3A, CENPQ, RSPH4A, SPAG4, HDAC11,
DNM1, PPP2R5C, COA3, TIAM1, DCTN2, KPNA2, MRPL39, GFRA1, SELENOH, TSHZ2, CDKN2B-AS1, IMPDH2, NARF, BOLA3, AL449423.1, Telomerase-vert, UBR1, DDI2, ISLR2, PDE8A, ZNF37A, UFD1, DNAAF11, TPCN2, OGFRL1,
XNDC1N, CIRSR, FRAS1, IFT52, RASSF7, AC090181.2, FZD2, USP31, CAMLG, CCDC174, SRRD, NFKBIA, B4GALT3, TBC1D16, USE1, ETV5, AKNA, ZNF205, ISG20L2, ZHX1, API5, NOXA1, CETN3, ALDH5A1, TAF5L,
SLC24A1, RANBP3, LPGAT1-AS1, PNP, TAF2, TMCC2, AL136301.1, C1orf53, ENSG00000111850, SNHG5, ZFAND3-DT, ASXL3, LOC101929269, OTULIN-DT, ZRSR2, CALD1, MGAT1, RMC1, TM4SF19-AS1, PKM, STN1, ASTE1, NGRN, APC2, ENSG00000260430,
ZNF326, ZSCAN16-AS1, KLHDC3, MHENCR, PARN, RPS26, ENSG00000276805, PARP14, DPP3, PLEKHG5, SLC36A4, LINC00910, GLRX3, CLDN4, OXA1L-DT, CFDP1, GPKOW, RNF121, DPH7, TLN1, AK6, DPF1, LOC105373496, SYCE2, CALM1,
ARFIP1, ZNF26, GTF3C6, PBX2, ZBTB38, CRBN, HDAC6, RIMOC1, BFAR, FAM227B, LY6K, U2SURP, MKLN1, CNOT6L, FGF9, ZNF395, DHPS, TMA16, HEXA-AS1, DGCR8, NPC2, AIFM1, GALNS, DIMT1, DR1,
ENSG00000260404, ENSG00000279306, PRPSAP1, ODF2, ENSG00000283563, COMMD3-BMI1, ZNF827, PLEKHA3, ZNF213-AS1, PIGM, TTC5, ENSG00000255517, ELOVL7, DFFB, AC004771.3, CDK5RAP1, KPTN, LOC112268270, EXOSC2, SEC24C, ENSG00000227799, AL358933.1, ANO8, PAQR4, MRNIP-DT,
STEAP2-AS1, CCDC9, AP000936.1, PSMD10, CEP104, SCARNA16, RDH14, PRKCE, NUP85, CD46P1, BLZF1, ABCA17P, FAM241B, TASOR2, ENSG00000144455, GARNL3, MFF-DT, PPP2CB, ENSG00000100101, DGKA, AC133552.5, IL10RB, FBXW8, FAM135A-AS1, POLR2J3-UPK3BL2,
OSMR, OSBPL1A, SCAT2, LRRFIP2, DIS3L2, PWWP2A, RAD23B, SNU13, EIF4G1, FGFR4, DGAT2-DT, APPBP2, GABBR1, SYNPO2, BCKDHB, SLC15A4, KIAA0586, CKLF, RIOK2, MRPL57, UNC5A, PAWR, MIR3934, PRRT2, ATAD1,
SLC11A2, RPS19, CPSF4, SH3GL1, DYRK2, ENSG00000228393, WDR11-DT, RPL37, CIMAP3, INHA, MARCHF7, SAR1B, ISG20, AC090115.1, PYGO2, KIAA1143, BRWD1, UNC45A, TOP6BL, DSN1, ENSG00000259132, LMOD1, HMGB1, CHPF, KIFC3,
CHTF8, FOXJ3, BRCC3, GDE1, PUS7L, ENSG00000283352, CDKN2A, SNAP25, KIF15, APMAP, CDC45, NCBP2, MIR933, MAP3K8, MRPS14, PREX2, AC124067.2, MAP4, KIF26A, TOMM6, RHOXF1P1, APEH, TNPO1, CS, COX16,
WAC, UBTF, EHMT1, IFRD2, METTL1, SNX1, ENSG00000253552, TRIM41, LPCAT1, RPS13, KPNB1, B3GNT8, CEMIP2, CYB561D1, LRIG3-DT, PYCR2, ENSG00000228293, ENSG00000269403, OTUD4, SNX2, STRA6, ANKEF1, ATP6V0E2, YTHDF3, EIF4A2,
UQCR10, HGSNAT, WSB2, ZNF566, ENSG00000270876, TTC38, CA5BP1, NOG, NMB, KIF1A, UBE2A, AAGAB, SATB2, GUK1, TM7SF2, GTF3C5, KLHDC2, RP9, MIR7-3HG, FBXO45, NOL9, RUSF1, EPM2A, SEMA6D, IFT38,
C19orf38, ZCCHC4, ZNF282, ENSG00000228624, SNORD60, ENSG00000268163, NTMT1, CBFA2T2, AC069148.1, STAG3L3, ENSG00000262879, ENSG00000262660, UXT, CCT2, HSF2BP, GTPBP3, TGFB1, XRN2, ZSCAN9, PCTP, VTRNA1-3, AASS, WDR26, IQCH, JTB-DT,
ITFG2-AS1, ENSG00000225880, MRPL24, SETBP1, RNVU1-15, FAM174C, LINC01356, DNAJB1, DEDD, SLC28A2-AS1, ESYT2, MPST, NR2F1-AS1, RNF214, SNORD84, WARS1, DDX49, SNX3, ENSG00000272259, ENSG00000232022, AL592431.1, FBXO31, SPA17, BLOC1S1, FBXO38,
ZNF263, THAP1, TAOK1, CARS1, BRCA1, STPG1, MED26, CAPZA2, MAPK6-DT, CDON, YWHAZ, LAMP1, SMIM12, ABCA7, MYO6, AL160313.1, ZFHX2, TRIP4, ZNF554, CUX1, UBOX5, TOP2B, SAXO5, ZCCHC2, REV1,
C11orf58, TMPO-AS1, IFTAP, RPS27A, UBFD1, ZNF180, CACTIN, HOOK1, LRRC37A5P, MLF2, ZNF641, SRRM1, PMEPA1, EXOC2, PLEC, SMAD6, EIF2B3, GATC, CCDC175, AL034428.1, MAPK6, LINC01275, NIPSNAP2, MCRIP2, YWHAE,
MTCP1, ENSG00000224616, MTERF4
